Structure: cortical layer I
Species: Mus musculus
Database: Alliance of Genome Resources curated wild-type expression
Identifier: EMAPA:35255
Parent terms: part of neocortex layer
Aspect: anatomical structure

Genes expressed here (95):
- Adcy1 (adenylate cyclase 1): (TS28, RNA in situ) PMID:16615126; (TS28, RNA in situ) PMID:15844169
- Adcy8 (adenylate cyclase 8): (TS28, RNA in situ) PMID:15844169
- Anxa7 (annexin A7): (TS28, immunohistochemistry) PMID:15819996
- Apc2 (APC regulator of WNT signaling pathway 2): (TS28, RNA in situ) PMID:15018807
- Arf1 (ARF GTPase 1): (TS28, immunohistochemistry) PMID:38227057
- Arf2 (ARF GTPase 2): (TS28, immunohistochemistry) PMID:38227057
- Arf3 (ARF GTPase 3): (TS28, immunohistochemistry) PMID:38227057
- Arx (aristaless related homeobox): (TS28, immunohistochemistry) PMID:12379852; (TS28, immunohistochemistry) PMID:14992814
- Atxn3 (ataxin 3): (TS28, immunohistochemistry) PMID:15233999
- Atxn7 (ataxin 7): (TS28, immunohistochemistry) PMID:12039035
- Bcl11a (BCL11 transcription factor A): (TS28, RNA in situ) PMID:15465497
- Bsg (basigin): (TS28, RNA in situ) PMID:9572580
- Cables1 (CDK5 and Abl enzyme substrate 1): (TS28, immunohistochemistry) PMID:10896159
- Cadps (Ca2+-dependent secretion activator): (TS28, immunohistochemistry) PMID:16506193
- Cadps2 (Ca2+-dependent activator protein for secretion 2): (TS28, immunohistochemistry) PMID:16506193
- Cck (cholecystokinin): (TS27, immunohistochemistry) PMID:10920050
- Ccne1 (cyclin E1): (TS27, RNA in situ) PMID:20863901; (TS27, immunohistochemistry) PMID:20863901
- Cdh10 (cadherin 10): (TS27, RNA in situ) PMID:22102170; (TS28, RNA in situ) PMID:22102170
- Cdh11 (cadherin 11): (TS28, RNA in situ) PMID:22102170; (TS27, RNA in situ) PMID:22102170
- Cdh18 (cadherin 18): (TS27, RNA in situ) PMID:22102170; (TS28, RNA in situ) PMID:22102170
- Cdh19 (cadherin 19, type 2): (TS27, RNA in situ) PMID:22102170; (TS28, RNA in situ) PMID:22102170
- Cdh20 (cadherin 20): (TS27, RNA in situ) PMID:22102170; (TS28, RNA in situ) PMID:22102170
- Cdh24 (cadherin-like 24): (TS28, RNA in situ) PMID:22102170; (TS27, RNA in situ) PMID:22102170
- Cdh7 (cadherin 7, type 2): (TS27, RNA in situ) PMID:22102170
- Cdh9 (cadherin 9): (TS28, RNA in situ) PMID:22102170; (TS27, RNA in situ) PMID:22102170
- Cdkl5 (cyclin dependent kinase like 5): (TS28, RNA in situ) PMID:15917271
- Cep295nl (CEP295 N-terminal like): (TS28, RNA in situ) PMID:16985004
- Cilk1 (ciliogenesis associated kinase 1): (TS28, immunohistochemistry) PMID:29539279
- Cntnap5b (contactin associated protein-like 5B): (TS28, RNA in situ) PMID:18949514
- Cux1 (cut-like homeobox 1): (TS27, immunohistochemistry) PMID:30077770; (TS28, immunohistochemistry) PMID:30077770
- Dab2ip (disabled 2 interacting protein): (TS27, knock-in reporter) PMID:25721469; (TS28, knock-in reporter) PMID:25721469
- Dner (delta/notch-like EGF repeat containing): (TS28, immunohistochemistry) PMID:11950833
- Efnb2 (ephrin B2): (TS28, RNA in situ) PMID:37149633
- Epha4 (Eph receptor A4): (TS28, RNA in situ) PMID:7609620
- Epha5 (Eph receptor A5): (TS28, knock-in reporter) PMID:19326470
- Ephb1 (Eph receptor B1): (TS28, RNA in situ) PMID:7609620
- Extl3 (exostosin-like glycosyltransferase 3): (TS28, RNA in situ) PMID:15246697
- Gad1 (glutamate decarboxylase 1): (TS28, knock-in reporter) PMID:19037081
- Gadd45g (growth arrest and DNA-damage-inducible 45 gamma): (TS28, RNA in situ) PMID:25450958
- Gjc2 (gap junction protein, gamma 2): (TS28, RNA in situ) PMID:11160382
- Hs6st3 (heparan sulfate 6-O-sulfotransferase 3): (TS28, RNA in situ) PMID:15944372
- Id2 (inhibitor of DNA binding 2): (TS28, RNA in situ) PMID:7619531
- Iglon5 (IgLON family member 5): (TS28, RNA in situ) PMID:34599206
- Inka2 (inka box actin regulator 2): (TS28, RNA in situ) PMID:26292052
- Kcnk2 (potassium channel, subfamily K, member 2): (TS27, RNA in situ) PMID:23236211
- Kirrel3 (kirre like nephrin family adhesion molecule 3): (TS27, RNA in situ) PMID:15908127; (TS28, RNA in situ) PMID:15908127
- Kit (Kit proto-oncogene receptor tyrosine kinase): (TS28, RNA in situ) PMID:1811937
- Lrrk2 (leucine-rich repeat kinase 2): (TS27, RNA in situ) PMID:20403420
- Maged1 (MAGE family member D1): (TS28, RNA in situ) PMID:12204258
- Mecp2 (methyl CpG binding protein 2): (TS28, RNA in situ) PMID:15917271
- Meg3 (maternally expressed 3): (TS28, RNA in situ) PMID:16356785
- Mir344c (microRNA 344c): (TS27, RNA in situ) PMID:27034842
- Msi2 (musashi RNA-binding protein 2): (TS28, immunohistochemistry) PMID:11588182
- Myt1l (myelin transcription factor 1-like): (TS28, RNA in situ) PMID:9130664
- Nalcn (sodium leak channel, non-selective): (TS28, RNA in situ) PMID:17448995
- Ncam1 (neural cell adhesion molecule 1): (TS28, immunohistochemistry) PMID:1723996; (TS27, immunohistochemistry) PMID:1723996
- Neo1 (neogenin): (TS28, immunohistochemistry) PMID:23457482; (TS28, RNA in situ) PMID:23457482
- Nr2f2 (nuclear receptor subfamily 2, group F, member 2): (TS28, immunohistochemistry) PMID:22791192
- Pcdh1 (protocadherin 1): (TS28, RNA in situ) PMID:18729229
- Pcdhb16 (protocadherin beta 16): (TS28, immunohistochemistry) PMID:18279309
- Plp1 (proteolipid protein (myelin) 1): (TS28, immunohistochemistry) PMID:12966208
- Pmm1 (phosphomannomutase 1): (TS28, immunohistochemistry) PMID:16115222
- Pmm2 (phosphomannomutase 2): (TS28, immunohistochemistry) PMID:16115222
- Pogz (pogo transposable element with ZNF domain): (TS27, immunohistochemistry) PMID:31430754; (TS28, immunohistochemistry) PMID:31430754
- Prkn (parkin RBR E3 ubiquitin protein ligase): (TS28, immunohistochemistry) PMID:11675120
- Prune1 (prune exopolyphosphatase): (TS28, immunohistochemistry) PMID:17033939; (TS28, RNA in situ) PMID:17033939
- Ptprd (protein tyrosine phosphatase receptor type D): (TS28, immunohistochemistry) PMID:27026654
- Pvalb (parvalbumin): (TS28, immunohistochemistry) PMID:17656621; (TS28, immunohistochemistry) PMID:16807322
- Rbfox3 (RNA binding protein, fox-1 homolog (C. elegans) 3): (TS28, immunohistochemistry) PMID:16356785; (TS28, immunohistochemistry) PMID:24051375
- Reln (reelin): (TS28, RNA in situ) PMID:9182958; (TS28, immunohistochemistry) PMID:33462115
- Rgma (repulsive guidance molecule family member A): (TS28, RNA in situ) PMID:15053976; (TS28, RNA in situ) PMID:23457482; 1 more
- Rgmb (repulsive guidance molecule family member B): (TS28, RNA in situ) PMID:23457482; (TS28, RNA in situ) PMID:15053976
- Rnf7 (ring finger protein 7): (TS27, knock-in reporter) PMID:30269386; (TS28, knock-in reporter) PMID:30269386
- Sfrp1 (secreted frizzled-related protein 1): (TS27, immunohistochemistry) PMID:35210419
- Slc17a5 (solute carrier family 17 (anion/sugar transporter), member 5): (TS28, immunohistochemistry) PMID:16023578
- Slc1a2 (solute carrier family 1 (glial high affinity glutamate transporter), member 2): (TS28, RNA in situ) PMID:8601800
- Slc6a4 (solute carrier family 6 (neurotransmitter transporter, serotonin), member 4): (TS28, immunohistochemistry) PMID:19625505
- Sox2 (SRY (sex determining region Y)-box 2): (TS27, immunohistochemistry) PMID:35210419
- Sox4os: (TS27, RNA in situ) PMID:26802803
- Sst (somatostatin): (TS28, immunohistochemistry) PMID:34838304
- Stx12 (syntaxin 12): (TS28, immunohistochemistry) PMID:12172780
- Tbr1 (T-box brain transcription factor 1): (TS28, RNA in situ) PMID:7619531
- Tenm1 (teneurin transmembrane protein 1): (TS28, RNA in situ) PMID:16919471
- Tenm2 (teneurin transmembrane protein 2): (TS28, RNA in situ) PMID:16919471; (TS27, RNA in situ) PMID:16919471
- Tenm3 (teneurin transmembrane protein 3): (TS28, RNA in situ) PMID:16919471
- Tenm4 (teneurin transmembrane protein 4): (TS28, RNA in situ) PMID:16919471
- Tlcd4 (TLC domain containing 4): (TS28, knock-in reporter) PMID:42087192
- Tnk2 (tyrosine kinase, non-receptor, 2): (TS28, immunohistochemistry) PMID:16052498; (TS28, RNA in situ) PMID:16052498
- Tnmd (tenomodulin): (TS28, RNA in situ) PMID:11357195
- Trappc9 (trafficking protein particle complex 9): (TS28, RNA in situ) PMID:20004763
- Ttc3 (tetratricopeptide repeat domain 3): (TS28, RNA in situ) PMID:10473140
- Unc5a (unc-5 netrin receptor A): (TS28, RNA in situ) PMID:23457482
- Unc5c (unc-5 netrin receptor C): (TS28, RNA in situ) PMID:23457482
- Unc5d (unc-5 netrin receptor D): (TS28, RNA in situ) PMID:23457482
- Wnk2 (WNK lysine deficient protein kinase 2): (TS28, RNA in situ) PMID:21733846
